GO term: endoplasmic reticulum-lysosome membrane contact site
Species: Canis lupus familiaris
Database: Gene Ontology annotations
Description: An organelle membrane contact site between the endoplasmic reticulum membrane and the lysosomal membrane.
Identifier: GO:7770052
Synonyms: ER-lysosome contact site; ER-lysosome MCS; lysosome-ER membrane contact site
Parent terms: is a endoplasmic reticulum-vacuole membrane contact site; is a endoplasmic reticulum-endolysosomal membrane contact site
Aspect: cellular component
Evidence codes: IEA electronic annotation

Genes annotated directly (1):
- PDZD8 (PDZ domain containing 8): is active in, IEA
